Organism: Macaca mulatta
Source: Gene Ontology annotations
Aspect: biological process
Evidence codes: IBA biological aspect of ancestor; IEA electronic annotation

Genes annotated directly (5):
- SLC6A14 (solute carrier family 6 member 14): involved in, IBA
- SLC6A20 (solute carrier family 6 member 20): involved in, IBA; IEA
- SLC6A5 (solute carrier family 6 member 5): involved in, IBA; IEA
- SLC6A7 (solute carrier family 6 member 7): involved in, IBA
- SLC6A9 (solute carrier family 6 member 9): involved in, IBA; IEA

GO term: glycine import across plasma membrane
The directed movement of glycine from outside of a cell, across the plasma membrane and into the cytosol.
Identifier: GO:1903804
Synonyms: glycine import into cell
Parent terms: is a glycine transport; is a amino acid import across plasma membrane; is a carboxylic acid transmembrane transport
